TAS1R3 (Homo sapiens): relations recorded in curated interaction databases

TAS1R3 interacts with ACP2 (BioGRID) [PMID 33961781]; GJA1 (BioGRID) [PMID 33961781]; HOXD13 (BioGRID) [PMID 33961781]; HYAL2 (BioGRID) [PMID 33961781]; LINC00839 (BioGRID) [PMID 30631154]; LRRC3 (BioGRID) [PMID 33961781]; RNF123 (BioGRID) [PMID 29676528]; STIM1 (BioGRID) [PMID 33961781]; SUN1 (BioGRID) [PMID 33961781]; TAS1R1 (BioGRID) [PMID 11894099]; TAS1R2 (BioGRID) [PMID 11894099]; TMEM11 (BioGRID) [PMID 33961781]; VIRMA (BioGRID) [PMID 29507755].